GO term: negative regulation of striated muscle tissue development
Species: Canis lupus familiaris
Database: Gene Ontology annotations
Description: Any process that stops, prevents, or reduces the frequency, rate or extent of striated muscle development.
Identifier: GO:0045843
Synonyms: down regulation of striated muscle development; down-regulation of striated muscle development; downregulation of striated muscle development
Parent terms: is a regulation of striated muscle tissue development; is a negative regulation of muscle organ development; is a negative regulation of muscle tissue development
Regulates: negatively regulates striated muscle tissue development
Child terms with annotated genes: negative regulation of skeletal muscle tissue development (1); negative regulation of cardiac muscle tissue development (1)
Aspect: biological process
Evidence codes: IEA electronic annotation

Genes annotated directly (1):
- TWIST1 (twist family bHLH transcription factor 1): involved in, IEA

Further genes annotated to more specific terms (2):
FGF3 TGFB1
